# MP_ACCESSORY_SPLEEN

Organism: Mus musculus
Source: MSigDB 2026.2.Mm, Mammalian Phenotype Ontology

the splenic tissue is divided into equal masses; often related to situs inversus

Members (7):
- B9d2 (B9 protein domain 2)
- Cep290 (centrosomal protein 290)
- Cfc1 (cryptic, EGF-CFC family member 1)
- Dnah11 (dynein, axonemal, heavy chain 11)
- Lefty2 (left-right determination factor 2)
- Megf8 (multiple EGF-like-domains 8)
- Mks1 (MKS transition zone complex subunit 1)

Exact source: MP:0003342
